Gene list: cell maturation
Species: Homo sapiens
Database: Harmonizome dataset GO Biological Process Annotations 2015
Description: A developmental process, independent of morphogenetic (shape) change, that is required for a cell to attain its fully functional state. (Gene Ontology, GO_0048469)
Link: http://amigo.geneontology.org/amigo/term/GO:0048469
Set type: biological process

Genes (120):
HOXB13, CCNB1, EPHA8, CCL19, TRIP13, FOXA1, CATSPER4, HOXA5, BSPH1, RND1, CATSPERD, PCSK4, GHRHR, FARP2, RUNX3, GATA3, DLD, NR4A2, IL21, DAZL, EPO, FLVCR1, HIF1A, LGI4, CATSPER3,
BHLHA15, AXL, REC8, CDKN1C, BRCA2, CDKN1A, VSX1, SOX18, SOX10, IRX5, KLF1, IL15, SEPTIN4, CBFB, SOX8, BFSP2, FEV, PDE3A, TFCP2L1, FBXO5, TMEM79, SLC26A6, EREG, ANKS1A, GDF11,
ABL2, CDC25B, INSL3, GATA2, GPAT4, NEUROG2, RET, PABPC1L, PPARG, EPAS1, ROPN1L, CABYR, HBZ, EPB42, GJA1, CLN5, BFSP1, APP, SIX3, G6PD, TYMS, IHH, POU2F2, HES1, KLF2,
ERCC2, ID2, CFTR, ANGPTL8, RXFP2, FZD5, SLC26A3, VEGFA, LHX6, RFX3, RB1, ANG, ASCL1, L3MBTL3, MECP2, FOXO3, GNAQ, ESR2, MAEA, XBP1, PGR, PTH1R, HES5, FAM20C, CCL21,
SLC26A8, PTBP3, FGFR1, TAL1, PLP1, TUSC2, PTK2B, NKX6-1, DMC1, CEBPA, PRKACA, SCARF1, RUNX2, CTNNB1, REN, KDR, BTK, FEM1B, RPS6KA2, NTN4
